glyoxal metabolic process
Homo sapiens, Gene Ontology annotations

The chemical reactions and pathways involving glyoxal.

Identifier: GO:1903189
Synonyms: glyoxal metabolism
Parent terms: is a aldehyde metabolic process
Child terms with annotated genes: glyoxal catabolic process (1)
Aspect: biological process
Evidence codes: IBA biological aspect of ancestor; IDA direct assay; IEA electronic annotation

Genes annotated directly (1):
- PARK7 (Parkinsonism associated deglycase): involved in, IDA PMID:22523093; IBA; IEA
